# response to gamma radiation

Organism: Escherichia coli K-12
Source: Gene Ontology annotations
Aspect: biological process
Evidence codes: IMP mutant phenotype

Any process that results in a change in state or activity of a cell or an organism (in terms of movement, secretion, enzyme production, gene expression, etc.) as a result of a gamma radiation stimulus. Gamma radiation is a form of electromagnetic radiation (EMR) or light emission of a specific frequency produced from sub-atomic particle interaction, such as electron-positron annihilation and radioactive decay. Gamma rays are generally characterized as EMR having the highest frequency and energy, and also the shortest wavelength, within the electromagnetic radiation spectrum.

Genes annotated directly (1):
- priA (primosomal protein N'): acts upstream of or within, IMP PMID:8631700

Identifier: GO:0010332
Parent terms: is a response to ionizing radiation
